# regulation of apoptotic process

Organism: Drosophila melanogaster
Source: Gene Ontology annotations
Aspect: biological process
Evidence codes: IBA biological aspect of ancestor; IDA direct assay; IEA electronic annotation; IGI genetic interaction; IMP mutant phenotype; ISS sequence or structural similarity

Any process that modulates the occurrence or rate of cell death by apoptotic process.

Genes annotated directly (25):
- CG11964 (uncharacterized protein): involved in, ISS
- CG3251 (uncharacterized protein): involved in, IMP PMID:26588485
- cos (costa): involved in, IGI with hid PMID:23018595
- Daxx (Daxx-like protein): involved in, IGI with p53 PMID:17933869
- Dref (DNA replication-related element factor): involved in, IDA PMID:11585906
- Drep1 (DNA fragmentation factor-related protein 1): involved in, ISS PMID:9564035
- Fili (Fish-lips): involved in, IMP PMID:15798200
- fwe (flower): involved in, IMP PMID:20627080
- HtrA2 (HTRA2-related serine protease): involved in, IMP PMID:17397804; IMP PMID:17557079; IMP PMID:18259196
- IFT57 (Intraflagellar transport 57): involved in, ISS
- lsn (larsen): involved in, IMP PMID:19132102
- mir-ban (bantam): involved in, IDA PMID:18550049
- Myc (Myc): involved in, IMP PMID:18257071
- p53 (p53): involved in, IBA
- Phlpp (PH domain leucine-rich repeat protein phosphatase): involved in, IDA PMID:15808505
- Pink1 (PTEN-induced putative kinase 1): involved in, IBA
- Pka-C1 (Protein kinase, cAMP-dependent, catalytic subunit 1): involved in, IGI with hid PMID:23018595
- ptc (patched): involved in, IGI with hid PMID:23018595
- Rab3-GEF (Rab3 GDP-GTP exchange factor): involved in, IBA
- Ras85D (Ras oncogene at 85D): involved in, IMP PMID:21858158
- scny (scrawny): involved in, IMP PMID:19217892; IBA
- Sirt1 (Sirtuin 1): involved in, IMP PMID:18562277
- smo (smoothened): involved in, IGI with hid PMID:23018595
- Vps25 (Vacuolar protein sorting 25): involved in, IMP PMID:16611691; IMP PMID:19132102
- Vps36 (Vacuolar protein sorting 36): involved in, IMP PMID:19132102

Genes annotated directly: involved in, IEA (6):
Debcl Buffy ASPP CG32176 Traf4 sigmar

Further genes annotated to more specific terms (181):
Abd-B Ack Akt alpha4GT1 aos Atg1 Atg13 Atg7 azot BI-1 BNIP3 Bruce bsk bun CaMKII cass Cbl CG10257 CG15456 CG15547 CG17019 CG1791 CG2076 CG31832 CG32202
CG41520 CG4230 CG4238 CG7546 CG9231 CG9593 CG9922 CIAPIN1 Clbn Clk Corp Cul1 CycE Damm Dark dco Dcp-1 Decay Den1 Der-1 Det Dfd Diap1 Diap2 dmt
Dp Dredd Drice Dronc DUBAI Duox E2f1 E2f2 ebi EcR Egfr egr en Erasp ex fkh ft futsch GlcT grim Hand HDAC3 hid hpo hppy
Idgf2 IKKepsilon JMJD6 kibra Lamtor5 Lfg lin-52 Lkb1 lncRNA:Hsromega Lrrk Mabi MAGE Mcm10 mdy Mer Mics1 mir-11 mir-13a mir-13b-1 mir-13b-2 mir-263b mir-277 mir-278 mir-2a-1 mir-2a-2
mir-2b-1 mir-2b-2 mir-2c mir-308 mir-6-1 mir-6-2 mir-6-3 mir-bft morgue msk mTor N Naa20A Naa35 Naam nanos Nf-YB Nmda1 nmdyn-D6 nopo NT1 Nup154 Opa1 pcm PDCD-5
Pdk1 Pi3K59F pix pnt pnut porin POSH Prx3 Prx5 psidin Pten puc Pvf1 Pvr Raf Rbf rdx Recs1 RpL14 rpr RpS3 RYBP sav sc SCCRO3
Sec61alpha sens Septin1 SkpA slmb Sox15 spag spi spin spoon spz spz5 Strica syd synr Tango9 TBPH Tctp tefu TER94 Tie Tip60 Tspo Ubc6 Ubr3
uri Usp5 vito wrd wts yki

Identifier: GO:0042981
Parent terms: is a regulation of programmed cell death
Regulates: regulates apoptotic process
Child terms with annotated genes: regulation of glial cell apoptotic process (2); positive regulation of apoptotic process (64); negative regulation of apoptotic process (125); regulation of neuron apoptotic process (33); regulation of apoptosis involved in tissue homeostasis (1); regulation of compound eye retinal cell apoptotic process (2); regulation of apoptotic process involved in development (14); regulation of apoptotic signaling pathway (29)
